Gene list: egr1
Organism: Homo sapiens
Source: Harmonizome dataset GeneRIF Biological Term Annotations
Set type: biological term
Association: gene-biological term associations from literature-supported statements describing functions of genes
Measurement: association by literature curation
early growth response 1. The protein encoded by this gene belongs to the EGR family of C2H2-type zinc-finger proteins. It is a nuclear protein and functions as a transcriptional regulator. The products of target genes it activates are required for differentitation and mitogenesis. Studies suggest this is a cancer suppressor gene. [provided by RefSeq, Dec 2014] (NCBI Entrez Gene Database, 1958)

Genes (178):
HPSE2, EGFR, ELAVL1, SREBF1, E2F1, RIT2, NR1I2, CD44, SLC4A2, CDK5R1, PIK3CG, JUNB, PNPLA2, ATF3, SNAI1, CCND1, CEBPB, TERT, HIF1A, CCL2, CREBZF, PROM1, CDKN2A, AKT1, ABL1,
GNA11, IL6, TBXA2R, NFKB1, POSTN, ELF3, BMAL1, FOXO1, TNFSF10, NAB2, BIRC5, GNAQ, TOE1, TGFBR2, STAT6, KRT18, VEGFA, CREB1, HRAS, CCKBR, MAPK8, CDKN1A, IGFBP5, BAG3, PLK2,
LGR5, PTGS2, GGPS1, MIR106A, RELA, HRH1, EGR2, TOPBP1, ALOX15, HNRNPK, SLC9A3, ETV6, MST1R, PLD1, HDAC4, EGR1, IKBKB, FLT3LG, PDK1, CD40LG, CXCL2, IL10, MAOB, ID2, CHGA,
EGF, LPAR1, SAMD9, KCNH2, SNAI2, ELK1, CXCL1, ZFP36, GSN, MIR20B, AHR, IGF1R, GAST, MAPK3, CTNNB1, FLT3, SLC9A2, PSEN2, PCYT2, TCF7L2, TGFB1, SP1, PPARG, CFLAR, MAPK14,
NAB1, GATA1, SMARCA2, SOCS1, ID1, MIR199A1, APEX1, AICDA, HPSE, NOD2, TH, NR0B2, NTRK1, PTGES, FOS, ATF5, TFAP2A, SRF, NKX2-3, COL2A1, RGL2, IL2RB, FYN, LDLR, SP3,
CXCR2, EPO, VIPR2, PROC, TP53, STAT1, CXCL8, CIDEC, NDRG1, KL, F13A1, MIR183, JUN, PTEN, AR, HGF, TNF, ZNF300, PTGER4, MAPK1, ENG, MAML1, TMEM8B, ERF, WT1,
AKR1B1, NFATC1, EGR3, F3, BCAR1, PPARGC1A, IGFBP3, IPO7, TBX21, HNF4A, TPH1, PRKCD, FASLG, FGF2, COL1A2, MAPT, KRT19, PRKAA1, GDF15, AGER, IL4, IL1B, ITGB1, NKX3-1, TNFRSF10B,
ABCB1, PIAS3, CAV1
